asioloorosomucoid beta-1,3-glucuronosyltransferase activity
Drosophila melanogaster, Gene Ontology annotations

Catalysis of the transfer, in a beta 1,3 linkage, of D-glucuronic acid (GlcUA) from UDP-GlcUA to asioloorosomucoid.

Identifier: GO:0046988
Parent terms: is a glucuronosyltransferase activity
Aspect: molecular function
Evidence codes: IDA direct assay

Genes annotated directly (2):
- GlcAT-S (Glucuronyltransferase S): enables, IDA PMID:12511570
- GlcAT-P (Glucuronyltransferase P): enables, IDA PMID:12511570
